# immunodeficiency 77

Organism: Homo sapiens
Source: GenCC gene-disease validity submissions

Genes (1):
- MPEG1 (macrophage expressed 1): limited (unknown, Labcorp Genetics (formerly Invitae)) PMID:26038974 PMID:26402460; strong (autosomal dominant, PanelApp Australia) PMID:28422754 PMID:33224153

Identifier: MONDO:0030973
